Organism: Mus musculus
Source: miEAA, NPInter mature

microRNAs (7):
mmu-miR-1898, mmu-miR-1949, mmu-miR-1963, mmu-miR-214-3p, mmu-miR-362-3p, mmu-miR-509-3p, mmu-miR-742-3p

microRNA set: Dck
